Organism: Homo sapiens
Source: Harmonizome dataset HMDB Metabolites of Enzymes
Set type: metabolite
Association: protein-metabolite associations by manual literature curation
Measurement: association by literature curation

Genes (34):
- LIPC (lipase C, hepatic type)
- PLB1 (phospholipase B1)
- SLC27A1 (solute carrier family 27 member 1)
- LIPA (lipase A, lysosomal acid type)
- APOC3 (apolipoprotein C3)
- APOA5 (apolipoprotein A5)
- LIPG (lipase G, endothelial type)
- PNLIP (pancreatic lipase)
- MOGAT2 (monoacylglycerol O-acyltransferase 2)
- PNLIPRP1 (pancreatic lipase related protein 1)
- PNLIPRP2 (pancreatic lipase related protein 2 (gene/pseudogene))
- CETP (cholesteryl ester transfer protein)
- LIPE (lipase E, hormone sensitive type)
- APOB (apolipoprotein B)
- MOGAT3 (monoacylglycerol O-acyltransferase 3)
- CES1 (carboxylesterase 1)
- MOGAT1 (monoacylglycerol O-acyltransferase 1)
- APOA1 (apolipoprotein A1)
- CPT1A (carnitine palmitoyltransferase 1A)
- DGAT2 (diacylglycerol O-acyltransferase 2)
- P4HB (prolyl 4-hydroxylase subunit beta)
- CD36 (CD36 molecule (CD36 blood group))
- PNPLA4 (patatin like domain 4, phospholipase and triacylglycerol lipase)
- LPL (lipoprotein lipase)
- PNPLA3 (patatin like domain 3, 1-acylglycerol-3-phosphate O-acyltransferase)
- MTTP (microsomal triglyceride transfer protein)
- MGLL (monoglyceride lipase)
- CEL (carboxyl ester lipase)
- APOE (apolipoprotein E)
- APOA4 (apolipoprotein A4)
- CPT2 (carnitine palmitoyltransferase 2)
- DGAT1 (diacylglycerol O-acyltransferase 1)
- LIPF (lipase F, gastric type)
- CPT1B (carnitine palmitoyltransferase 1B)

Gene set: TG(22:0/20:3n6/16:1(9Z))
Link: http://www.hmdb.ca/metabolites/HMDB46709
